Organism: Homo sapiens
Source: Enrichr library Rummagene kinases
Set type: gene sets mined from supplementary tables of open-access papers
Resource: https://rummagene.com/

Genes (72):
- PTGER4 (prostaglandin E receptor 4)
- APOL4 (apolipoprotein L4)
- NLRC5 (NLR family CARD domain containing 5)
- NMI (N-myc and STAT interactor)
- GCH1 (GTP cyclohydrolase 1)
- CD96 (CD96 molecule)
- TNFAIP8 (TNF alpha induced protein 8)
- EPSTI1 (epithelial stromal interaction 1)
- APOL1 (apolipoprotein L1)
- LGALS9B (galectin 9B)
- APOL2 (apolipoprotein L2)
- CNDP2 (carnosine dipeptidase 2)
- ATP10A (ATPase phospholipid transporting 10A (putative))
- TRADD (TNFRSF1A associated via death domain)
- RESF1 (retroelement silencing factor 1)
- PARP12 (poly(ADP-ribose) polymerase family member 12)
- STAT6 (signal transducer and activator of transcription 6)
- ELF1 (E74 like ETS transcription factor 1)
- GBP3 (guanylate binding protein 3)
- GBP2 (guanylate binding protein 2)
- CYTH1 (cytohesin 1)
- PRR29 (proline rich 29)
- ST8SIA4 (ST8 alpha-N-acetyl-neuraminide alpha-2,8-sialyltransferase 4)
- HELB (DNA helicase B)
- B3GNT2 (UDP-GlcNAc:betaGal beta-1,3-N-acetylglucosaminyltransferase 2)
- FCMR (Fc mu receptor)
- CLIP3 (CAP-Gly domain containing linker protein 3)
- TAPBPL (TAP binding protein like)
- PARP10 (poly(ADP-ribose) polymerase family member 10)
- SP140L (SP140 like nuclear body protein)
- TRIM56 (tripartite motif containing 56)
- STING1 (stimulator of interferon response cGAMP interactor 1)
- ARHGAP15 (Rho GTPase activating protein 15)
- RIPOR2 (RHO family interacting cell polarization regulator 2)
- UBE2L6 (ubiquitin conjugating enzyme E2 L6)
- PML (PML nuclear body scaffold)
- GBP1 (guanylate binding protein 1)
- JADE2 (jade family PHD finger 2)
- SP140 (SP140 nuclear body protein)
- UBA7 (ubiquitin like modifier activating enzyme 7)
- PTK2B (protein tyrosine kinase 2 beta)
- ATF3 (activating transcription factor 3)
- NOS3 (nitric oxide synthase 3)
- APOL3 (apolipoprotein L3)
- ADCY7 (adenylate cyclase 7)
- LGALS9 (galectin 9)
- LGALS9C (galectin 9C)
- PSMB8 (proteasome 20S subunit beta 8)
- MNDA (myeloid cell nuclear differentiation antigen)
- CSF1 (colony stimulating factor 1)
- CCND3 (cyclin D3)
- ADGRE1 (adhesion G protein-coupled receptor E1)
- MICAL1 (microtubule associated monooxygenase, calponin and LIM domain containing 1)
- CD7 (CD7 molecule)
- ZFP36 (ZFP36 zinc finger CCCH-type)
- PSMB10 (proteasome 20S subunit beta 10)
- GPSM3 (G protein signaling modulator 3)
- TNFAIP3 (TNF alpha induced protein 3)
- CCDC88C (coiled-coil and HOOK domain protein 88C)
- MT1X (metallothionein 1X)
- IL2RG (interleukin 2 receptor subunit gamma)
- SELL (selectin L)
- FYB1 (FYN binding protein 1)
- TMEM229B (transmembrane protein 229B)
- PRKD2 (protein kinase D2)
- PSMB9 (proteasome 20S subunit beta 9)
- IRF1 (interferon regulatory factor 1)
- BST2 (bone marrow stromal cell antigen 2)
- PYHIN1 (pyrin and HIN domain family member 1)
- ETV6 (ETS variant transcription factor 6)
- TRIM21 (tripartite motif containing 21)
- MT2A (metallothionein 2A)

Gene list: PMC9800263-mmc2.xlsx-Up In PC3 Absent In HEK In T-Gene Name EPHA3
Study: PMC9800263
